Organism: Homo sapiens
Source: Harmonizome dataset GO Biological Process Annotations 2025
Set type: biological process
Association: gene-biological process associations from curated gene annotations
Measurement: association by literature curation

Genes (8):
- AK1 (adenylate kinase 1)
- AK2 (adenylate kinase 2)
- AK4 (adenylate kinase 4)
- AK6 (adenylate kinase 6)
- CMPK1 (cytidine/uridine monophosphate kinase 1)
- GLRX (glutaredoxin)
- GUK1 (guanylate kinase 1)
- NUDT13 (nudix hydrolase 13)

Gene list: nucleobase-containing small molecule interconversion
The chemical reactions and pathways by which a nucleobase, nucleoside or nucleotide small molecule is synthesized from another nucleobase, nucleoside or nucleotide small molecule. (Gene Ontology, GO_0015949)
Link: http://amigo.geneontology.org/amigo/term/GO:0015949
